Gene set: atherosclerosis; brain ischemia; carotid stenosis; thrombosis
Species: Homo sapiens
Database: Harmonizome dataset GAD Gene-Disease Associations
Description: disease cluster belonging to disease group cardiovascular (Genetic Association Database)
Set type: disease
Association: gene-disease associations curated from genetic association studies
Measurement: genetic association by data aggregation from genome-wide association and other genetic association studies

Genes (13):
GP6 VWF F13A1 FGA F2 FGB VKORC1 FGG F13B F5 F3 MAPT GP1BA
